# PD231097

Organism: Homo sapiens
Source: Probes & Drugs

Targets (6):
- IMPA1 (inositol monophosphatase 1): biochemical pActivity 7.5
- KMT2A (lysine methyltransferase 2A): biochemical pActivity 4.4
- LMNA (lamin A/C): biochemical pActivity 4.65
- MEN1 (menin 1): biochemical pActivity 4.4
- NPC1 (NPC intracellular cholesterol transporter 1): biochemical pActivity 5.65
- RAB9A (RAB9A, member RAS oncogene family): biochemical pActivity 5.7
